Relations of Homo sapiens SCYL2 in curated interaction databases, through Pathway Commons

SCYL2 interacts with ACTC1 (IntAct/BioGRID) [PMID 30021884]; AK2 (IntAct/BioGRID) [PMID 32707033]; AKAP1 (BioGRID) [PMID 34079125]; AKAP9 (BioGRID) [PMID 35271311]; ALYREF (IntAct/BioGRID) [PMID 25852190]; AMOT (BioGRID) [PMID 34079125]; AP2B1 (BioGRID) [PMID 34079125]; ARHGAP18 (BioGRID) [PMID 35271311]; ARRB1 (IntAct/BioGRID) [PMID 17620599]; ARRB2 (IntAct/BioGRID) [PMID 17620599]; ATG16L1 (BioGRID) [PMID 37689310]; ATG9A (BioGRID) [PMID 34369648]; BAG1 (BioGRID) [PMID 33961781]; BAG2 (BioGRID) [PMID 33961781]; BET1 (IntAct/BioGRID) [PMID 29568061]; BRD4 (BioGRID) [PMID 31239290]; C11orf52 (BioGRID) [PMID 34079125]; CD274 (BioGRID) [PMID 36376293]; CDC5L (IntAct/BioGRID) [PMID 20467437]; CDH1 (BioGRID) [PMID 25468996]; CDK1 (IntAct/BioGRID) [PMID 29128334]; CDK5 (IntAct/BioGRID) [PMID 27173435]; CDK5RAP2 (IntAct) [PMID 35709258]; CFTR (IntAct) [PMID 36012204]; CHMP4C (BioGRID) [PMID 31586073].
SCYL2 interacts with CHORDC1 (IntAct/BioGRID) [PMID 27173435]; CLINT1 (BioGRID) [PMID 35271311]; CLTA (BioGRID) [PMID 34079125, 35271311]; CLTB (BioGRID) [PMID 34079125]; CLTC (IntAct/BioGRID/HPRD) [PMID 1589293, 25852190]; CNTROB (IntAct/BioGRID) [PMID 26638075]; COPZ1 (IntAct/BioGRID) [PMID 27173435]; COQ2 (IntAct/BioGRID) [PMID 29128334]; COX15 (IntAct/BioGRID) [PMID 29128334]; COX17 (BioGRID) [PMID 26344197]; CPSF6 (IntAct/BioGRID) [PMID 32707033]; CRK (IntAct/BioGRID) [PMID 31980649]; CRY1 (BioGRID) [PMID 25756610]; CTBP1 (IntAct) [PMID 31041561]; CTSD (BioGRID) [PMID 26344197]; CUL9 (BioGRID) [PMID 31343991]; DCAF15 (BioGRID) [PMID 31452512]; DDRGK1 (BioGRID) [PMID 32807901]; DIRAS3 (BioGRID) [PMID 34079125]; DIS3 (IntAct/BioGRID) [PMID 27173435]; DPF2 (BioGRID) [PMID 28533407]; DVL1 (IntAct) [PMID 19643732]; EBAG9 (BioGRID) [PMID 34079125]; ECH1 (IntAct/BioGRID) [PMID 32707033]; EGFR (BioGRID) [PMID 28065597].
SCYL2 interacts with EIF3H (BioGRID) [PMID 32269044]; EIF4A3 (BioGRID) [PMID 23084401]; EMC4 (BioGRID) [PMID 27342126]; ESR1 (IntAct/BioGRID) [PMID 21182205, 33731348]; ESR2 (BioGRID) [PMID 29509190]; FBXO34 (BioGRID) [PMID 36285453]; FBXO6 (BioGRID) [PMID 22268729]; FGFR1 (IntAct/BioGRID) [PMID 35384245]; FGFR2 (IntAct/BioGRID) [PMID 35384245]; FGFR3 (IntAct) [PMID 34591642]; FGFR4 (IntAct/BioGRID) [PMID 35384245]; FZD5 (IntAct) [PMID 19643732]; GARRE1 (BioGRID) [PMID 29395067]; GBF1 (BioGRID) [PMID 31519766]; GJA1 (BioGRID) [PMID 34079125]; GORASP1 (BioGRID) [PMID 34079125]; GORASP2 (IntAct/BioGRID) [PMID 27173435]; GTF3A (HPRD) [PMID 1589293]; GTSE1 (IntAct/BioGRID) [PMID 26496610]; HSD17B10 (BioGRID) [PMID 35831314]; HSPA1A (BioGRID) [PMID 33961781]; HSPA1B (BioGRID) [PMID 33961781]; HSPA2 (BioGRID) [PMID 33961781]; HSPA7 (BioGRID) [PMID 33961781]; HSPA8 (BioGRID) [PMID 33961781].
SCYL2 interacts with KBTBD4 (BioGRID) [PMID 33417871]; KRT8 (BioGRID) [PMID 34079125]; LAMP2 (BioGRID) [PMID 34079125]; LAMP3 (BioGRID) [PMID 34079125]; LAMTOR1 (BioGRID) [PMID 34079125]; LRRK2 (IntAct) [PMID 31046837]; LZTR1 (BioGRID) [PMID 30442762]; MAGOH (BioGRID) [PMID 23084401]; MAP1LC3B (BioGRID) [PMID 31006538]; MAPT (IntAct) [PMID 35063084]; MARCKS (BioGRID) [PMID 34079125]; MEN1 (BioGRID) [PMID 35850772]; MIB1 (BioGRID) [PMID 31462741]; MOB2 (BioGRID) [PMID 24981860]; NAA40 (BioGRID) [PMID 33916271]; NINL (IntAct/BioGRID) [PMID 26638075]; NOP56 (BioGRID) [PMID 12777385]; NSRP1 (BioGRID) [PMID 35271311]; NTRK1 (BioGRID) [PMID 25921289]; NUP155 (BioGRID) [PMID 34079125]; OBSL1 (BioGRID) [PMID 31343991]; OCIAD1 (BioGRID) [PMID 32877691]; OVOL2 (BioGRID) [PMID 35896951]; PAGE4 (BioGRID) [PMID 32698014]; PCBP2 (BioGRID) [PMID 26344197].
SCYL2 interacts with PCMT1 (BioGRID) [PMID 26344197]; PDLIM1 (IntAct/BioGRID) [PMID 27173435]; PEX14 (BioGRID) [PMID 34079125]; PFKFB2 (BioGRID) [PMID 24981860]; PFN1 (BioGRID) [PMID 34079125]; PLEKHA4 (BioGRID) [PMID 31091453]; POLE3 (BioGRID) [PMID 35271311]; POU2F1 (BioGRID) [PMID 27465491]; PRCC (IntAct/BioGRID) [PMID 27173435]; PRKN (BioGRID) [PMID 35509820]; PRPH (BioGRID) [PMID 34079125]; PSMD14 (IntAct/BioGRID) [PMID 30745168, 32707033]; PTEN (BioGRID) [PMID 30631154]; PURA (IntAct/BioGRID) [PMID 32707033]; PXN (BioGRID) [PMID 34079125]; RAB11A (BioGRID) [PMID 34079125, 37232246]; RAB25 (BioGRID) [PMID 37232246]; RAB35 (BioGRID) [PMID 34079125]; RAB3B (BioGRID) [PMID 34079125]; RAB4A (BioGRID) [PMID 34079125]; RAB5A (BioGRID) [PMID 34079125]; RAB9A (BioGRID) [PMID 34079125]; RAPGEF2 (BioGRID) [PMID 25332235]; RBM11 (IntAct) [PMID 35914814]; RHOA (BioGRID) [PMID 31871319].
SCYL2 interacts with RHOB (BioGRID) [PMID 34079125]; RHOG (BioGRID) [PMID 31871319]; RHOJ (BioGRID) [PMID 31871319]; RHOQ (BioGRID) [PMID 31871319]; RHOT2 (BioGRID) [PMID 32877691]; RMDN3 (BioGRID) [PMID 32877691]; RYBP (IntAct/BioGRID) [PMID 34316702]; SARNP (IntAct/BioGRID) [PMID 27173435]; SEC16A (IntAct/BioGRID) [PMID 32707033]; SEPTIN11 (IntAct/BioGRID) [PMID 27173435]; SEPTIN7 (IntAct/BioGRID) [PMID 27173435]; SH3GL3 (IntAct/BioGRID) [PMID 31980649]; SH3GLB1 (IntAct/BioGRID) [PMID 27173435]; SMAP2 (BioGRID) [PMID 29395067]; SNAI1 (BioGRID) [PMID 29331416]; SNW1 (IntAct/BioGRID) [PMID 20467437]; SOAT1 (IntAct/BioGRID) [PMID 29128334]; SOD1 (BioGRID) [PMID 26344197]; SOX2 (IntAct/BioGRID) [PMID 23667531]; SPATA1 (IntAct/BioGRID) [PMID 28514442]; SPEN (BioGRID) [PMID 22939629]; SQSTM1 (BioGRID) [PMID 34079125]; STIP1 (BioGRID) [PMID 33239621]; STK38L (BioGRID) [PMID 24981860]; STX6 (BioGRID) [PMID 34079125].
SCYL2 interacts with STX7 (BioGRID) [PMID 34079125]; SUB1 (IntAct/BioGRID) [PMID 27173435]; SYNE3 (BioGRID) [PMID 34079125]; TALDO1 (BioGRID) [PMID 26344197]; TFRC (BioGRID) [PMID 34709727]; TGM1 (BioGRID) [PMID 33961781]; TGM7 (BioGRID) [PMID 33961781]; TGOLN2 (IntAct/BioGRID) [PMID 29568061]; TIPARP (BioGRID) [PMID 35439318]; TKT (BioGRID) [PMID 26344197]; TMEM17 (IntAct/BioGRID) [PMID 26638075]; TNF (BioGRID) [PMID 27545878]; TOMM20 (IntAct/BioGRID) [PMID 29568061]; TOMM22 (IntAct/BioGRID) [PMID 29568061]; TP53 (BioGRID) [PMID 29653964, 32807901]; TPP2 (BioGRID) [PMID 35271311]; TRIM37 (BioGRID) [PMID 32908313]; TRIM67 (BioGRID) [PMID 36215168]; UBAP2 (IntAct/BioGRID) [PMID 27173435]; UBQLN2 (BioGRID) [PMID 33277362]; UFL1 (BioGRID) [PMID 32807901]; VASP (BioGRID) [PMID 34079125]; VDAC1 (IntAct/BioGRID) [PMID 29128334]; VIM (BioGRID) [PMID 34079125]; VIRMA (BioGRID) [PMID 29507755].
SCYL2 interacts with VPS35 (IntAct) [PMID 24980502]; XPO1 (BioGRID) [PMID 26673895]; ZFPL1 (BioGRID) [PMID 34079125]; ZFYVE9 (IntAct/BioGRID/HPRD) [PMID 15231748]; ZRANB1 (BioGRID) [PMID 35944360].
SCYL2 is in a complex with ACTA2 (CORUM) [PMID 12777385]; ACTG2 (CORUM) [PMID 12777385]; BRIX1 (CORUM) [PMID 12777385]; DDX21 (CORUM) [PMID 12777385]; DHX9 (CORUM) [PMID 12777385]; EBNA1BP2 (CORUM) [PMID 12777385]; EEF1A1 (CORUM) [PMID 12777385]; EEF2 (CORUM) [PMID 12777385]; FBL (CORUM) [PMID 12777385]; GNL3 (CORUM) [PMID 12777385]; H1-10 (CORUM) [PMID 12777385]; H1-3 (CORUM) [PMID 12777385]; H2BC14 (CORUM) [PMID 12777385]; HNRNPA1 (CORUM) [PMID 12777385]; HNRNPM (CORUM) [PMID 12777385]; HNRNPU (CORUM) [PMID 12777385]; IGF2BP1 (CORUM) [PMID 12777385]; ILF2 (CORUM) [PMID 12777385]; ILF3 (CORUM) [PMID 12777385]; LUC7L2 (CORUM) [PMID 12777385]; LYAR (CORUM) [PMID 12777385]; MYBBP1A (CORUM) [PMID 12777385]; NAP1L1 (CORUM) [PMID 12777385]; NCL (CORUM) [PMID 12777385]; NOLC1 (CORUM) [PMID 12777385].
SCYL2 is in a complex with NOP56 (CORUM) [PMID 12777385]; NOP58 (CORUM) [PMID 12777385]; NPM1 (CORUM) [PMID 12777385]; PWP1 (CORUM) [PMID 12777385]; RBM28 (CORUM) [PMID 12777385]; RPL10 (CORUM) [PMID 12777385]; RPL10A (CORUM) [PMID 12777385]; RPL11 (CORUM) [PMID 12777385]; RPL12 (CORUM) [PMID 12777385]; RPL13 (CORUM) [PMID 12777385]; RPL13A (CORUM) [PMID 12777385]; RPL14 (CORUM) [PMID 12777385]; RPL15 (CORUM) [PMID 12777385]; RPL17 (CORUM) [PMID 12777385]; RPL18 (CORUM) [PMID 12777385]; RPL18A (CORUM) [PMID 12777385]; RPL19 (CORUM) [PMID 12777385]; RPL21 (CORUM) [PMID 12777385]; RPL22 (CORUM) [PMID 12777385]; RPL23 (CORUM) [PMID 12777385]; RPL23A (CORUM) [PMID 12777385]; RPL24 (CORUM) [PMID 12777385]; RPL26 (CORUM) [PMID 12777385]; RPL27 (CORUM) [PMID 12777385]; RPL27A (CORUM) [PMID 12777385].
SCYL2 is in a complex with RPL28 (CORUM) [PMID 12777385]; RPL29 (CORUM) [PMID 12777385]; RPL3 (CORUM) [PMID 12777385]; RPL30 (CORUM) [PMID 12777385]; RPL31 (CORUM) [PMID 12777385]; RPL32 (CORUM) [PMID 12777385]; RPL35 (CORUM) [PMID 12777385]; RPL35A (CORUM) [PMID 12777385]; RPL36 (CORUM) [PMID 12777385]; RPL36A (CORUM) [PMID 12777385]; RPL37A (CORUM) [PMID 12777385]; RPL39 (CORUM) [PMID 12777385]; RPL4 (CORUM) [PMID 12777385]; RPL5 (CORUM) [PMID 12777385]; RPL6 (CORUM) [PMID 12777385]; RPL7 (CORUM) [PMID 12777385]; RPL7A (CORUM) [PMID 12777385]; RPL8 (CORUM) [PMID 12777385]; RPL9 (CORUM) [PMID 12777385]; RPL9P7 (CORUM) [PMID 12777385]; RPL9P8 (CORUM) [PMID 12777385]; RPLP0 (CORUM) [PMID 12777385]; RPLP1 (CORUM) [PMID 12777385]; RPLP2 (CORUM) [PMID 12777385]; RPS11 (CORUM) [PMID 12777385].
SCYL2 is in a complex with RPS12 (CORUM) [PMID 12777385]; RPS13 (CORUM) [PMID 12777385]; RPS14 (CORUM) [PMID 12777385]; RPS15 (CORUM) [PMID 12777385]; RPS15A (CORUM) [PMID 12777385]; RPS16 (CORUM) [PMID 12777385]; RPS17 (CORUM) [PMID 12777385]; RPS18 (CORUM) [PMID 12777385]; RPS2 (CORUM) [PMID 12777385]; RPS23 (CORUM) [PMID 12777385]; RPS24 (CORUM) [PMID 12777385]; RPS29 (CORUM) [PMID 12777385]; RPS3A (CORUM) [PMID 12777385]; RPS6 (CORUM) [PMID 12777385]; RPS7 (CORUM) [PMID 12777385]; RPS8 (CORUM) [PMID 12777385]; RPS9 (CORUM) [PMID 12777385]; RSL1D1 (CORUM) [PMID 12777385]; SLC25A5 (CORUM) [PMID 12777385]; SNU13 (CORUM) [PMID 12777385]; SRP14 (CORUM) [PMID 12777385]; SRPK1 (CORUM) [PMID 12777385]; TCOF1 (CORUM) [PMID 12777385]; TOP1 (CORUM) [PMID 12777385]; TUBA1A (CORUM) [PMID 12777385].
SCYL2 is in a complex with TUBB1 (CORUM) [PMID 12777385]; TUFM (CORUM) [PMID 12777385]; U2AF1 (CORUM) [PMID 12777385]; U2AF2 (CORUM) [PMID 12777385]; YBX1 (CORUM) [PMID 12777385].